positive regulation of extrinsic apoptotic signaling pathway via death domain receptors (GO:1902043)
Homo sapiens, miEAA, GO Annotations indirect mature

microRNAs (238):
hsa-let-7a-5p, hsa-let-7b-5p, hsa-let-7c-5p, hsa-let-7d-5p, hsa-let-7e-5p, hsa-let-7f-2-3p, hsa-let-7f-5p, hsa-let-7g-5p, hsa-let-7i-5p, hsa-miR-1-3p, hsa-miR-101-5p, hsa-miR-106a-5p, hsa-miR-106b-5p, hsa-miR-10a-5p, hsa-miR-10b-5p, hsa-miR-1185-1-3p, hsa-miR-1185-2-3p, hsa-miR-1205, hsa-miR-1244, hsa-miR-1252-3p, hsa-miR-1255b-2-3p, hsa-miR-125a-3p, hsa-miR-125b-5p, hsa-miR-1260b, hsa-miR-127-3p,
hsa-miR-1284, hsa-miR-1294, hsa-miR-1297, hsa-miR-1298-5p, hsa-miR-132-3p, hsa-miR-1321, hsa-miR-1343-5p, hsa-miR-146a-5p, hsa-miR-146b-5p, hsa-miR-1537-3p, hsa-miR-155-5p, hsa-miR-15b-3p, hsa-miR-17-5p, hsa-miR-181a-5p, hsa-miR-181b-5p, hsa-miR-181c-5p, hsa-miR-181d-5p, hsa-miR-182-5p, hsa-miR-1827, hsa-miR-186-5p, hsa-miR-18a-3p, hsa-miR-190a-3p, hsa-miR-1910-3p, hsa-miR-193a-3p, hsa-miR-193b-3p,
hsa-miR-197-3p, hsa-miR-198, hsa-miR-19a-3p, hsa-miR-19b-3p, hsa-miR-200b-3p, hsa-miR-200c-3p, hsa-miR-202-3p, hsa-miR-206, hsa-miR-208a-3p, hsa-miR-208b-3p, hsa-miR-20a-5p, hsa-miR-20b-5p, hsa-miR-211-3p, hsa-miR-2116-5p, hsa-miR-22-5p, hsa-miR-223-5p, hsa-miR-2467-3p, hsa-miR-26a-5p, hsa-miR-26b-5p, hsa-miR-27a-3p, hsa-miR-27a-5p, hsa-miR-27b-3p, hsa-miR-297, hsa-miR-29a-5p, hsa-miR-3065-5p,
hsa-miR-30a-3p, hsa-miR-30a-5p, hsa-miR-3121-3p, hsa-miR-3129-3p, hsa-miR-3149, hsa-miR-3150a-3p, hsa-miR-3163, hsa-miR-3169, hsa-miR-3175, hsa-miR-3185, hsa-miR-320c, hsa-miR-323a-3p, hsa-miR-328-3p, hsa-miR-331-3p, hsa-miR-335-3p, hsa-miR-335-5p, hsa-miR-3529-3p, hsa-miR-3609, hsa-miR-3612, hsa-miR-3617-5p, hsa-miR-3646, hsa-miR-3651, hsa-miR-3662, hsa-miR-3665, hsa-miR-3684,
hsa-miR-3688-3p, hsa-miR-377-5p, hsa-miR-379-3p, hsa-miR-380-3p, hsa-miR-3924, hsa-miR-410-3p, hsa-miR-411-3p, hsa-miR-4257, hsa-miR-4270, hsa-miR-4276, hsa-miR-429, hsa-miR-4292, hsa-miR-4302, hsa-miR-4307, hsa-miR-4316, hsa-miR-4418, hsa-miR-4432, hsa-miR-4441, hsa-miR-4450, hsa-miR-4458, hsa-miR-4465, hsa-miR-448, hsa-miR-4495, hsa-miR-4500, hsa-miR-4509,
hsa-miR-4517, hsa-miR-4528, hsa-miR-4537, hsa-miR-455-3p, hsa-miR-4637, hsa-miR-4655-5p, hsa-miR-4667-5p, hsa-miR-4677-5p, hsa-miR-4699-3p, hsa-miR-4700-5p, hsa-miR-4714-3p, hsa-miR-4716-5p, hsa-miR-4738-3p, hsa-miR-4739, hsa-miR-4744, hsa-miR-4756-5p, hsa-miR-4775, hsa-miR-4777-5p, hsa-miR-4795-3p, hsa-miR-4796-3p, hsa-miR-487b-3p, hsa-miR-488-5p, hsa-miR-491-5p, hsa-miR-499a-5p, hsa-miR-5003-5p,
hsa-miR-5011-5p, hsa-miR-504-5p, hsa-miR-509-3-5p, hsa-miR-509-5p, hsa-miR-511-3p, hsa-miR-518d-5p, hsa-miR-518e-5p, hsa-miR-518f-5p, hsa-miR-519a-5p, hsa-miR-519b-5p, hsa-miR-519c-5p, hsa-miR-519d-3p, hsa-miR-520c-5p, hsa-miR-522-5p, hsa-miR-523-5p, hsa-miR-526a-5p, hsa-miR-526b-3p, hsa-miR-548ag, hsa-miR-548ah-5p, hsa-miR-548ai, hsa-miR-548ba, hsa-miR-548c-3p, hsa-miR-552-5p, hsa-miR-5580-3p, hsa-miR-5583-3p,
hsa-miR-5583-5p, hsa-miR-5591-3p, hsa-miR-567, hsa-miR-568, hsa-miR-5680, hsa-miR-5683, hsa-miR-5692a, hsa-miR-5697, hsa-miR-570-3p, hsa-miR-570-5p, hsa-miR-5700, hsa-miR-576-3p, hsa-miR-577, hsa-miR-582-3p, hsa-miR-587, hsa-miR-589-5p, hsa-miR-590-3p, hsa-miR-6074, hsa-miR-6083, hsa-miR-6086, hsa-miR-622, hsa-miR-624-3p, hsa-miR-641, hsa-miR-643, hsa-miR-648,
hsa-miR-6499-3p, hsa-miR-650, hsa-miR-6502-3p, hsa-miR-6511a-5p, hsa-miR-6516-5p, hsa-miR-657, hsa-miR-660-5p, hsa-miR-6733-3p, hsa-miR-675-3p, hsa-miR-6750-3p, hsa-miR-6754-5p, hsa-miR-6756-5p, hsa-miR-6763-5p, hsa-miR-6766-5p, hsa-miR-6777-5p, hsa-miR-6791-5p, hsa-miR-6825-5p, hsa-miR-6852-5p, hsa-miR-6857-5p, hsa-miR-6878-5p, hsa-miR-6889-5p, hsa-miR-7-1-3p, hsa-miR-7-2-3p, hsa-miR-7153-5p, hsa-miR-744-5p,
hsa-miR-766-5p, hsa-miR-8076, hsa-miR-8084, hsa-miR-8087, hsa-miR-8089, hsa-miR-888-5p, hsa-miR-892b, hsa-miR-92a-2-5p, hsa-miR-92a-3p, hsa-miR-93-5p, hsa-miR-934, hsa-miR-939-5p, hsa-miR-98-5p
